Dibenzoylmethane
Homo sapiens, DSigDB

Evidence: PubChem bioassay activity

Targets (6):
- AHR (aryl hydrocarbon receptor): AhR Potency (uM) 52.1768 uM; Potency 65.6867 uM
- AR (androgen receptor): Potency 29.5816 uM; Ratio Potency (uM) 35.8389 uM
- ESR1 (estrogen receptor 1): Potency 11.6809 uM
- NFE2L2 (NFE2 like bZIP transcription factor 2): Potency 14.1254 uM; Ratio Potency (uM) 15.8785 uM; Potency 23.3065 uM
- NR0B1 (nuclear receptor subfamily 0 group B member 1)
- SMN2 (survival of motor neuron 2, centromeric): Potency 12.5893 uM
